Relations of Homo sapiens C5 in curated interaction databases, through Pathway Commons

C5 interacts with AGPAT1 (BioGRID) [PMID 33961781]; ANKS6 (IntAct/BioGRID) [PMID 32296183]; AQP6 (IntAct/BioGRID) [PMID 32296183]; C2 (HPRD) [PMID 12878586]; C3 (IntAct/BioGRID/HPRD) [PMID 11367533, 17051150, 21217642]; C4A (HPRD) [PMID 17051150]; C4B (HPRD) [PMID 17051150]; C4B_2 (HPRD) [PMID 17051150]; C5AR1 (BIND/BioGRID/HPRD) [PMID 9553099, 15768031]; C6 (IntAct/BioGRID/HPRD) [PMID 1387399, 2808363, 30552328]; C7 (IntAct/BioGRID/HPRD) [PMID 1387399, 30552328]; C8A (IntAct) [PMID 30552328]; C8B (IntAct/BioGRID/HPRD) [PMID 3624872, 30552328]; C8G (IntAct) [PMID 30552328]; C9 (IntAct/HPRD) [PMID 3624872, 30552328]; CCR1 (BioGRID) [PMID 33961781]; CPB2 (BioGRID) [PMID 11939578]; CPLX4 (IntAct/BioGRID) [PMID 32296183]; CPN1 (HPRD) [PMID 11939578]; CREB3L1 (IntAct/BioGRID) [PMID 25416956]; CTSB (BioGRID) [PMID 26208400]; EBP (IntAct/BioGRID) [PMID 32296183]; KEL (IntAct/BioGRID) [PMID 32296183]; KIR2DS2 (BioGRID) [PMID 32296183]; KIR3DL3 (IntAct/BioGRID) [PMID 32296183].
C5 interacts with KLK10 (BioGRID) [PMID 33961781]; LMNA (BioGRID) [PMID 24623722]; MMGT1 (IntAct/BioGRID) [PMID 32296183]; NEMP1 (IntAct/BioGRID) [PMID 32296183]; NR3C1 (BioGRID) [PMID 31182584]; PGRMC2 (IntAct/BioGRID) [PMID 32296183]; PHF11 (BioGRID) [PMID 33961781]; POU6F2 (IntAct/BioGRID) [PMID 32296183]; RAF1 (BioGRID) [PMID 36244648]; RYBP (IntAct/BioGRID) [PMID 34316702]; SOX2 (BioGRID) [PMID 34732716]; SSMEM1 (IntAct/BioGRID) [PMID 32296183]; UBE2U (BioGRID) [PMID 33961781]; VEZT (BioGRID) [PMID 32296183].